Factor: HOXD4 (homeobox D4)
Species: Homo sapiens
Database: GTRD 20.06
Method: at least one ChIP-seq meta-cluster of the factor in the promoter, -1000 to +100 bp from the transcription start site

Bound genes (2):
- ENSG00000232559
- RN7SKP266 (RN7SK pseudogene 266)
